# polyphagia

Organism: Mus musculus
Source: Mouse Genome Informatics, Mammalian Phenotype annotations of single-gene genotypes

eating to excess

Genes whose perturbation gives this phenotype (64):
- Bscl2 (BSCL2 lipid droplet biogenesis associated, seipin): Bscl2<tm1.1Lchan>/Bscl2<tm1.1Lchan> PMID:22269949
- Tcf7l2 (transcription factor 7 like 2, T cell specific, HMG box): Tcf7l2<em1Nobr>/Tcf7l2<+> PMID:21673050; Tcf7l2<em2Nobr>/Tcf7l2<+> PMID:21673050
- Arnt2 (aryl hydrocarbon receptor nuclear translocator 2): Arnt2<em1Btlr>/Arnt2<em1Btlr> PMID:30563851
- Lclat1 (lysocardiolipin acyltransferase 1): Lclat1<tm1Yugs>/Lclat1<tm1Yugs> PMID:20674860
- Pik3ca (phosphatidylinositol-4,5-bisphosphate 3-kinase catalytic subunit alpha): Pik3ca<tm1Bvan>/Pik3ca<+> PMID:16625210
- Tlr5 (toll-like receptor 5): Tlr5<tm1Flv>/Tlr5<tm1Flv> PMID:20203013
- Npbwr1 (neuropeptides B/W receptor 1): Npbwr1<tm1Rck>/Npbwr1<tm1Rck> PMID:12925742
- Adrb3 (adrenergic receptor, beta 3): Adrb3<tm1Jpg>/Adrb3<tm1Jpg> PMID:9276726
- Hnf1a (HNF1 homeobox A): Hnf1a<tm1Mya>/Hnf1a<tm1Mya> PMID:8598044; Hnf1a<tm2Mya>/Hnf1a<tm2Mya> PMID:8598044
- Npy5r (neuropeptide Y receptor Y5): Npy5r<tm1Rpa>/Npy5r<tm1Rpa> PMID:9623983
- Bbs2 (Bardet-Biedl syndrome 2): Bbs2<tm1Vcs>/Bbs2<tm1Vcs> PMID:15539463; Bbs2<tm1.1Huss>/Bbs2<tm1.1Huss> PMID:32620959
- Pank1 (pantothenate kinase 1): Pank1<tm1.1Suja>/Pank1<tm1.1Suja> PMID:20559429
- Fto (FTO alpha-ketoglutarate dependent dioxygenase): Fto<tm1Urt>/Fto<tm1Urt> PMID:19234441
- Prkar2b (protein kinase, cAMP dependent regulatory, type II beta): Prkar2b<tm1Gsm>/Prkar2b<tm1Gsm> PMID:8757131; Prkar2b<tm2Gsm>/Prkar2b<+> PMID:18172198
- Plekhn1 (pleckstrin homology domain containing N1): Plekhn1<tm1.1Hkon>/Plekhn1<tm1.1Hkon> PMID:27616329
- Nmu (neuromedin U): Nmu<tm1Mko>/Nmu<tm1Mko> PMID:15448684
- Mpzl3 (myelin protein zero-like 3): Mpzl3<tm1Tacz>/Mpzl3<tm1Tacz> PMID:23715724
- Rai1 (retinoic acid induced 1): Rai1<tm1Jrl>/Rai1<+> PMID:20663924
- Bbip1 (BBSome interacting protein 1): Bbip1<tm1.1Gne>/Bbip1<tm1.1Gne> PMID:24316073
- Mark4 (MAP/microtubule affinity regulating kinase 4): Mark4<Gt(XG191)Byg>/Mark4<Gt(XG191)Byg> PMID:22992738
- Brs3 (bombesin-like receptor 3): Brs3<tm1Hoh>/Brs3<tm1Hoh> PMID:9367152
- Scd1 (stearoyl-Coenzyme A desaturase 1): Scd1<tm1Ntam>/Scd1<tm1Ntam> PMID:12177411
- Lepr (leptin receptor): Lepr<tm1Mgmj>/Lepr<tm1Mgmj> PMID:12594516; Lepr<db>/Lepr<db> PMID:15685168; Lepr<db-Pas>/Lepr<db-Pas> PMID:3882910; 9 more
- Sim1 (single-minded family bHLH transcription factor 1): Sim1<tm1Fan>/Sim1<+> PMID:11448938; Sim1<tm1.1Az>/Sim1<+> PMID:14982752
- Adcy3 (adenylate cyclase 3): Adcy3<tm1Drs>/Adcy3<tm1Drs> PMID:26868444
- Crtc1 (CREB regulated transcription coactivator 1): Crtc1<Gt(XK522)Byg>/Crtc1<Gt(XK522)Byg> PMID:18758446
- Ankrd26 (ankyrin repeat domain 26): Ankrd26<Gt(XK525)Byg>/Ankrd26<Gt(XK525)Byg> PMID:18162531
- Clps (colipase, pancreatic): Clps<tm1Lowe>/Clps<tm1Lowe> PMID:11751900
- Il18 (interleukin 18): Il18<tm1Aki>/Il18<tm1Aki> PMID:17578927; Il18<tm1Aki>/Il18<+> PMID:17578927
- Pyy (peptide YY): Pyy<tm1.1Batt>/Pyy<tm1.1Batt> PMID:16950139
- Tardbp (TAR DNA binding protein): Tardbp<em1Rhbr>/Tardbp<em1Rhbr> PMID:29556029
- Clic5 (chloride intracellular channel 5): Clic5<jbg>/Clic5<jbg> PMID:20357015
- Cpe (carboxypeptidase E): Cpe<tm1Yplo>/Cpe<tm1Yplo> PMID:15358678
- Sirt1 (sirtuin 1): Sirt1<tm1Mcby>/Sirt1<tm1Mcby> PMID:18335035
- Htr2c (5-hydroxytryptamine (serotonin) receptor 2C): Htr2c<tm1Jul>/Y PMID:7700379; Htr2c<tm1Jul>/Y PMID:9771748; Htr2c<tm1Knk>/Y PMID:19036977; 1 more
- Hrh3 (histamine receptor H3): Hrh3<tm1Kot>/Hrh3<tm1Kot> PMID:12488429
- Cbl (Cbl proto-oncogene): Cbl<tm1Ddlb>/Cbl<tm1Ddlb> PMID:15520865
- Npy2r (neuropeptide Y receptor Y2): Npy2r<tm1Pern>/Npy2r<tm1Pern> PMID:10502824
- Mc4r (melanocortin 4 receptor): Mc4r<tm1Dhu>/Mc4r<tm1Dhu> PMID:15596147; Mc4r<tm1Lowl>/Mc4r<tm1Lowl> PMID:16269339; Mc4r<tm2.1Lowl>/Mc4r<tm2.1Lowl> PMID:25157144; 1 more
- Gfral (GDNF family receptor alpha like): Gfral<tm1Lex>/Gfral<tm1Lex> PMID:28953886
- Sdc3 (syndecan 3): Sdc3<tm1Rau>/Sdc3<tm1Rau> PMID:11461706
- Pomc (pro-opiomelanocortin-alpha): Pomc<tm1Sora>/Pomc<tm1Sora> PMID:15070780; Pomc<tm1Low>/Pomc<tm1Low> PMID:12697680; Pomc<tm1.1Kgm>/Pomc<tm1.1Kgm> PMID:29226825
- Bbs10 (Bardet-Biedl syndrome 10): Bbs10<tm1.2Vmar>/Bbs10<tm1.2Vmar> PMID:26273430
- Gucy2c (guanylate cyclase 2c): Gucy2c<tm1Gar>/Gucy2c<tm1Gar> PMID:21865642
- C3 (complement component 3): C3<tm1Hrc>/C3<tm1Hrc> PMID:10593909; C3<tm1Hrc>/C3<tm1Hrc> PMID:14615480
- Bdnf (brain derived neurotrophic factor): Bdnf<tm1Par>/Bdnf<+> PMID:10611369
- Epm2a (epilepsy, progressive myoclonic epilepsy, type 2 gene alpha): Epm2a<tm1Kzy>/Epm2a<tm1Kzy> PMID:21493628
- Bbs4 (Bardet-Biedl syndrome 4): Bbs4<tm1Vcs>/Bbs4<tm1Vcs> PMID:15173597
- Snord116 (small nucleolar RNA, C/D box 116 cluster): Snord116<tm1.1Uta>/Snord116<+>
- Gpr61 (G protein-coupled receptor 61): Gpr61<tm1Dgen>/Gpr61<tm1Dgen> PMID:21971119
- Mrap2 (melanocortin 2 receptor accessory protein 2): Mrap2<tm1.1Maj>/Mrap2<tm1.1Maj> PMID:23869016
- Prkag2 (protein kinase, AMP-activated, gamma 2 non-catalytic subunit): Prkag2<tm1.1Geno>/Prkag2<tm1.1Geno> PMID:27133129
- Cep19 (centrosomal protein 19): Cep19<tm1.1Jmgi>/Cep19<tm1.1Jmgi> PMID:24268657
- Mchr1 (melanin-concentrating hormone receptor 1): Mchr1<tm1Dgam>/Mchr1<tm1Dgam> PMID:15130877; Mchr1<tm1Sqn>/Mchr1<tm1Sqn> PMID:11867747
- Ins2 (insulin II): Ins2<Akita>/Ins2<+> PMID:17334640
- Irs2 (insulin receptor substrate 2): Irs2<tm1Mfw>/Irs2<tm1Mfw> PMID:11014193
- Ceacam2 (CEA cell adhesion molecule 2): Ceacam2<tm1Snaj>/Ceacam2<tm1Snaj> PMID:20381490
- Nhlh2 (nescient helix loop helix 2): Nhlh2<tm1Irk>/Nhlh2<tm1Irk> PMID:12419415; Nhlh2<tm1Irk>/Nhlh2<+> PMID:12419415
- Cltrn (collectrin, amino acid transport regulator): Cltrn<tm1Thu>/Y PMID:16985211
- Lep (leptin): Lep<ob>/Lep<ob> PMID:25144618; Lep<ob>/Lep<ob> PMID:17550780; Lep<ob>/Lep<ob> PMID:12453895; 2 more
- Scg5 (secretogranin V): Scg5<tm1Led>/Scg5<tm1Led> PMID:12021197
- Ntsr1 (neurotensin receptor 1): Ntsr1<tm1Fer>/Ntsr1<tm1Fer> PMID:12384239
- Acacb (acetyl-Coenzyme A carboxylase beta): Acacb<tm1Sjw>/Acacb<tm1Sjw> PMID:11283375
- Pcsk1 (proprotein convertase subtilisin/kexin type 1): Pcsk1<N222D>/Pcsk1<N222D> PMID:16644867

Identifier: MP:0001433
Synonyms: hyperphagia; over eating
Parent terms: is a increased food intake
